negative regulation of oligodendrocyte differentiation
Homo sapiens, miEAA, miRPathDB GO Biological process mature

microRNAs (5):
hsa-miR-10b-5p hsa-miR-27b-3p hsa-miR-3617-5p hsa-miR-410-3p hsa-miR-9-5p
